peroxisome proliferator activated receptor signaling pathway
Mus musculus, Gene Ontology annotations

A nuclear receptor-mediated signaling pathway initiated by a ligand binding to an intracellular peroxisome proliferator activated receptor (alpha, beta or gamma) of the nuclear receptor protein family, and ending with regulation of a downstream cellular process, e.g. transcription.

Identifier: GO:0035357
Synonyms: peroxisome proliferator activated receptor signalling pathway; peroxisome proliferator-activated receptor signaling pathway; PPAR signaling pathway
Parent terms: is a nuclear receptor-mediated signaling pathway
Aspect: biological process
Evidence codes: IBA biological aspect of ancestor; IDA direct assay; IEA electronic annotation; IMP mutant phenotype; IPI physical interaction; ISO sequence orthology; ISS sequence or structural similarity; NAS non-traceable author statement

Genes annotated directly (14):
- Actn4 (actinin alpha 4): involved in, ISS; ISO
- Aloxe3 (arachidonate lipoxygenase 3): involved in, IMP PMID:20530198
- Fam120b (family with sequence similarity 120, member B): acts upstream of or within, IPI with Pparg PMID:17595322 | involved in, IBA
- Gm16364 (predicted gene 16364): acts upstream of or within, IMP (occurs in liver) PMID:34750570
- Hmga1 (high mobility group AT-hook 1): acts upstream of or within, IMP PMID:22207709
- Huwe1 (HECT, UBA and WWE domain containing 1): acts upstream of or within, ISO
- Med1 (mediator complex subunit 1): acts upstream of or within, IMP (occurs in hepatocyte; occurs in liver) PMID:15150259
- Ncoa1 (nuclear receptor coactivator 1): involved in, NAS PMID:16373399
- Ncoa2 (nuclear receptor coactivator 2): involved in, NAS PMID:16373399
- Paqr3 (progestin and adipoQ receptor family member III): acts upstream of or within, ISO
- Pdk3 (pyruvate dehydrogenase kinase, isoenzyme 3): involved in, ISS; IEA; ISO
- Ppara (peroxisome proliferator activated receptor alpha): involved in, IDA PMID:29331071; IEA; ISO
- Pparg (peroxisome proliferator activated receptor gamma): acts upstream of or within, IPI with Fam120b PMID:17595322 | involved in, NAS PMID:16373399; IDA PMID:35710596; ISO
- Rxra (retinoid X receptor alpha): involved in, IEA; ISO

Complexes and other annotated entities (2):
- PPARgamma-NCOA1 activated nuclear receptor complex: involved in, NAS PMID:16373399
- PPARgamma-NCOA2 activated nuclear receptor complex: involved in, NAS PMID:16373399
